GLRX2
Homo sapiens, miEAA, miRTarBase mature

microRNAs (46):
- hsa-miR-373-5p
- hsa-miR-511-3p
- hsa-miR-564
- hsa-miR-548ap-3p
- hsa-miR-1277-5p
- hsa-miR-8063
- hsa-miR-4282
- hsa-miR-616-5p
- hsa-miR-665
- hsa-miR-4433a-3p
- hsa-miR-4768-3p
- hsa-miR-3664-3p
- hsa-miR-567
- hsa-miR-214-5p
- hsa-miR-371b-5p
- hsa-miR-5588-3p
- hsa-miR-26b-5p
- hsa-miR-6078
- hsa-miR-223-5p
- hsa-miR-548t-3p
- hsa-miR-24-3p
- hsa-miR-5690
- hsa-miR-548aa
- hsa-miR-6867-5p
- hsa-miR-383-3p
- hsa-miR-297
- hsa-miR-4695-5p
- hsa-miR-548ay-3p
- hsa-miR-7977
- hsa-miR-20b-3p
- hsa-miR-3662
- hsa-miR-371a-5p
- hsa-miR-190a-3p
- hsa-miR-2114-5p
- hsa-miR-203a-3p
- hsa-miR-3163
- hsa-miR-5189-3p
- hsa-miR-6083
- hsa-miR-1266-5p
- hsa-miR-548as-3p
- hsa-miR-5011-5p
- hsa-miR-410-3p
- hsa-miR-4753-5p
- hsa-miR-548at-3p
- hsa-miR-4698
- hsa-miR-4518
